positive regulation of establishment of bipolar cell polarity
Schizosaccharomyces pombe, Gene Ontology annotations

Any process that increases the rate, frequency or extent of the establishment of bipolar cell polarity.

Identifier: GO:0061173
Parent terms: is a positive regulation of cellular process; is a regulation of establishment of bipolar cell polarity
Regulates: positively regulates establishment of bipolar cell polarity
Aspect: biological process
Evidence codes: IGI genetic interaction; IMP mutant phenotype

Genes annotated directly (3):
- sog2 (leucine-rich repeat protein Sog2): involved in, IMP PMID:23649273
- shk1 (PAK-like kinase Shk1): involved in, IGI with gef1 PMID:12529446
- rga4 (Rho-type GTPase-activating protein Rga4): involved in, IMP PMID:18328707
